Organism: Canis lupus familiaris
Source: Gene Ontology annotations
Aspect: biological process
Evidence codes: IBA biological aspect of ancestor; IEA electronic annotation

Genes annotated directly (2):
- LOC482436 (L-amino-acid oxidase-like): involved in, IBA; IEA
- IL4I1 (interleukin 4 induced 1): involved in, IBA; IEA

Genes annotated directly: involved in, IEA (8):
AADAT, CRYM, DAO, DHTKD1, ENOSF1, ETFA, ETFB, PIPOX

Further genes annotated to more specific terms (82):
- ALDH18A1 (aldehyde dehydrogenase 18 family member A1)
- ACMSD (aminocarboxymuconate semialdehyde decarboxylase)
- LOC477562 (proline dehydrogenase 1, mitochondrial)
- PAH (phenylalanine hydroxylase)
- SDS (serine dehydratase)
- GOT1 (glutamic-oxaloacetic transaminase 1)
- TDO2 (tryptophan 2,3-dioxygenase)
- HDC (histidine decarboxylase)
- HAL (histidine ammonia-lyase)
- DLD (dihydrolipoamide dehydrogenase)
- DDO (D-aspartate oxidase)
- TAT (tyrosine aminotransferase)
- A0A8I3RWV7
- ABAT (4-aminobutyrate aminotransferase)
- CDO1 (cysteine dioxygenase type 1)
- GLDC (glycine decarboxylase)
- ALDH4A1 (aldehyde dehydrogenase 4 family member A1)
- NOS3 (nitric oxide synthase 3)
- AGXT2 (alanine--glyoxylate aminotransferase 2)
- HSD17B10 (hydroxysteroid 17-beta dehydrogenase 10)
- GSTZ1 (glutathione S-transferase zeta 1)
- GPT (glutamic--pyruvic transaminase)
- DDAH1 (dimethylarginine dimethylaminohydrolase 1)
- HMGCLL1 (3-hydroxy-3-methylglutaryl-CoA lyase like 1)
- HPD (4-hydroxyphenylpyruvate dioxygenase)
- SDSL (serine dehydratase like)
- ALDH6A1 (aldehyde dehydrogenase 6 family member A1)
- GCAT (glycine C-acetyltransferase)
- ASS1 (argininosuccinate synthase 1)
- A0A8I3P3N0
- THA1 (threonine aldolase 1)
- ALDH5A1 (aldehyde dehydrogenase 5 family member A1)
- AFMID (arylformamidase)
- BCKDHA (branched chain keto acid dehydrogenase E1 subunit alpha)
- AGMAT (agmatinase (putative))
- A0A8I3MR17
- GOT2 (glutamic-oxaloacetic transaminase 2)
- AGXT (alanine--glyoxylate and serine--pyruvate aminotransferase)
- SLC25A44 (solute carrier family 25 member 44)
- LOC119868948 (ornithine aminotransferase, mitochondrial)
- AMT (aminomethyltransferase)
- HMGCL (3-hydroxy-3-methylglutaryl-CoA lyase)
- CBS (cystathionine beta-synthase)
- KMO (kynurenine 3-monooxygenase)
- GLS2 (glutaminase 2)
- BLMH (bleomycin hydrolase)
- MCCC2 (methylcrotonyl-CoA carboxylase subunit 2)
- FAH (fumarylacetoacetate hydrolase)
- AUH (AU RNA binding methylglutaconyl-CoA hydratase)
- A0A8I3S8Y2
- A0A8I3N6Q9
- HIBCH (3-hydroxyisobutyryl-CoA hydrolase)
- BCAT2
- TDH (L-threonine dehydrogenase)
- KYNU (kynureninase)
- NOS1 (nitric oxide synthase 1)
- NOS2 (nitric oxide synthase 2)
- GLS (glutaminase)
- HAAO (3-hydroxyanthranilate 3,4-dioxygenase)
- ACADSB (acyl-CoA dehydrogenase short/branched chain)
- IDO1 (indoleamine 2,3-dioxygenase 1)
- AASS (aminoadipate-semialdehyde synthase)
- PPM1K (protein phosphatase, Mg2+/Mn2+ dependent 1K)
- PRODH2 (proline dehydrogenase 2)
- HIBADH (3-hydroxyisobutyrate dehydrogenase)
- OAT (ornithine aminotransferase)
- ACAT1 (acetyl-CoA acetyltransferase 1)
- GPT2 (glutamic--pyruvic transaminase 2)
- HGD (homogentisate 1,2-dioxygenase)
- UROC1 (urocanate hydratase 1)
- MTRR (5-methyltetrahydrofolate-homocysteine methyltransferase reductase)
- IDO2 (indoleamine 2,3-dioxygenase 2)
- AMDHD1 (amidohydrolase domain containing 1)
- GLUD1 (glutamate dehydrogenase 1)
- GCSH (glycine cleavage system protein H)
- HOGA1 (4-hydroxy-2-oxoglutarate aldolase 1)
- IVD (isovaleryl-CoA dehydrogenase)
- PYCR3 (pyrroline-5-carboxylate reductase 3)
- OTC (ornithine transcarbamylase)
- QDPR (quinoid dihydropteridine reductase)
- A0A8I3Q2X4
- DBT (dihydrolipoamide branched chain transacylase E2)

GO term: amino acid catabolic process
The chemical reactions and pathways resulting in the breakdown of amino acids, organic acids containing one or more amino substituents.
Identifier: GO:0009063
Synonyms: amino acid breakdown; amino acid catabolism; amino acid degradation; cellular amino acid catabolic process
Parent terms: is a amino acid metabolic process; is a catabolic process
Child terms with annotated genes: L-arginine catabolic process (7); L-aspartate catabolic process (4); L-glutamate catabolic process (4); L-glutamine catabolic process (4); glycine catabolic process (5); L-histidine catabolic process (4); L-phenylalanine catabolic process (7); L-proline catabolic process (4); L-serine catabolic process (4); L-threonine catabolic process (5); L-tryptophan catabolic process (9); L-tyrosine catabolic process (5); L-ornithine catabolic process (1); branched-chain amino acid catabolic process (19); GABA catabolic process (2); L-citrulline catabolic process (1); L-cysteine catabolic process (3); trans-4-hydroxy-L-proline catabolic process (2); L-lysine catabolic process (6); D-amino acid catabolic process (2); L-alanine catabolic process (4); L-homocysteine catabolic process (3)
